Disease: Hypothyroidism
Species: Homo sapiens
Database: DisGeNET, all sources
UMLS: C0020676
Class: Disease or Syndrome

Score 0.3 or more (7):
TSHB, TRHR, TG, APOE, SLC30A10, SHH, KDM5C

Score 0.1 to 0.3 (382):
TRH, IGF1, NR1D1, ATP2A2, BDNF, NCOR1, ADRB2, ALAD, CYP19A1, DCX, IL10, NCAM1, NOS3, PCNA, SOD1, SERPINA7, UCP2, UCP3, TOMM70, PNPLA3, GRK3, ANXA1, ANXA2, ANXA5, APOC3,
AQP3, ARSA, ATP5PO, BAD, CAV1, ENTPD1, COL1A2, COL2A1, DPYSL2, ELAVL4, F7, MSTN, GIP, GPX1, GSN, HSD3B1, IGFBP2, L1CAM, LIPC, MAP1A, MAP1B, MT3, MTHFR, MT-ND3, MYH6,
MYH7, NEFM, NEFH, NEFL, NGF, NOS2, NRGN, PAM, PCSK1, PHKA1, PITX2, PLOD1, PLOD2, RELN, SLC2A1, SLC9A1, SLC34A1, SRD5A1, STAR, THRA, NKX2-1, TPO, TSHR, PAX8, NCOA1,
CDK5R1, PLOD3, OTOF, WNT3A, APOA5, SLC26A5, SLC5A5, POU1F1, SLC16A2, SLC26A4, FOXE1, DUOX2, IGSF1, FMR1, GNAS, PIK3CA, PROP1, IYD, DUOXA2, ADA, IFNG, FOXP3, CP, HLA-DRB1, IL2RA,
MT-CO2, TNFRSF11B, RET, STAT1, THRB, PDE8B, HESX1, VAV3, PDE10A, PTPN22, CHD7, IFIH1, LHX4, ACP5, ADAR, ADCY7, AKT1, SLC25A4, APC, ABCC6, ARVCF, RERE, BUB1, BUB1B, FMNL1,
CAMK4, CBLB, CD2, CD247, CD80, LRBA, CDH13, COL4A1, COMT, NKX2-5, DIO2, ELN, EXT2, FGF8, FGFR1, FOXI1, FLII, FLT3, FUCA1, FYN, GABRD, GAS1, GATA1, GCH1, GH1,
GLI2, GNB1, GP1BB, GPC1, GTF2I, HBB, NRG1, HNF4A, HPD, HSD17B3, IGHGP, IL2RG, IL7R, IL12RB2, INPP5B, INSR, IRF4, IRF5, ITK, JAK1, KARS1, KCNJ10, LIFR, LIG4, LIMK1,
LPP, LRP4, MARS1, MT-CO1, MT-CO3, MT-ND1, MT-ND4, MT-ND5, MT-ND6, MT-TF, MT-TH, MT-TL1, MT-TL2, MT-TN, MT-TQ, MT-TS1, MT-TS2, MT-TW, NFATC1, NFKB1, NODAL, NPHS1, OPA1, ENPP1, PIK3C2A,
PMM2, POLG, PRL, PTCH1, PTEN, PTPN11, PVT1, RAB5B, RAB5C, RAD51B, RAG1, RAG2, RFC2, RMRP, ROBO1, RREB1, SAA1, SALL1, SBF1, ATXN2, SCN4A, SIX3, SKI, SKIC2, SOX3,
SRY, STAT4, TBX1, HNF1B, CRIPTO, TF, TGIF1, TNFRSF1B, TSC1, TSC2, HIRA, TYK2, UFD1, CLIP2, WFS1, XRCC4, ZIC2, ALMS1, KCNAB2, BHLHE40, TP63, TNFRSF14, CCN4, SGPL1, FOXH1,
KYNU, BAZ1B, SH2D2A, BUB3, TRIP13, FADS2, MED7, EIF2AK3, MPDU1, GTF2IRD1, SEC24C, SKIC3, CEP57, SEMA3E, ACAP1, PIEZO1, KEAP1, ELMO1, TRANK1, TANK, SH2B3, GNE, DNM1L, RASGRP1, PLXNC1,
STUB1, DLEU1, STK25, FBLN5, DEAF1, RNASEH2A, CD226, RAI1, NEK6, POLG2, TREX1, MYH15, IQSEC2, POGZ, ADNP, EXOSC2, GPR161, TMEM131, KAT6B, PIK3R5, PANX1, SAMHD1, DNAH1, TBL2, AGO2,
DLL1, EFEMP2, RRM2B, CDON, TIMMDC1, SLC25A37, PHF21A, DACT1, PTRH2, SUFU, UBASH3A, MAGEL2, SLC66A1, PHIP, FANCI, STEAP3, RAB20, WDR11, BTNL2, LRRC8A, TWNK, ARID1B, PHRF1, PLEKHA1, BACH2,
ALX4, PRDM16, DCLRE1C, ALG8, RNASEH2B, SRD5A3, NAA25, DCAF17, IQCN, CLPB, TRIM8, PLVAP, ITCH, RNASEH2C, ARID5B, MCM8, DISP1, PNPT1, KCNH7, MACIR, C1QTNF6, IP6K3, CPT1C, EDARADD, PROKR2,
TANGO2, DNAJC19, HT, KCTD19, HJV, HORMAD2, ARL6IP6, MB21D2, UBR1, HIPK1, JMJD1C, SPATA13, FGD2, FOXK1, RSBN1L, HECTD4, HCG22, LINC00299, C12orf76, MICOS10, LINC01387, AHI1-DT, LINC01301, MIR3681HG, PCAT1,
IFNG-AS1, LINC01934, LINC00824, PTCSC2, CASC19, LINC02357, LINC02621

Score below 0.1, mostly text-mined (224):
LEP CTLA4 TNF MED12 ALB CAT DIO3 GPT PDCD1 MAPK3 SLC20A1 CD274 ACHE IL6 LDLR PIK3CB PIK3CD PIK3CG POMC PTH SHBG SKAP1-AS2 ACTB AGT BCL2
BRAF CD68 CRP CST3 DECR1 FSHR GCG GHRHR GJA1 GLUL HLA-DQB1 IGFBP3 KCNQ1 LPA MTTP PLA2G2A MOK REN BRD2 TTF1 LHX3 PPIG NR1I3 SLCO1C1 MIR224
AGER JAG1 AHR APOA1 APOB APP AQP4 AR BMAL1 ARR3 ATM ATP4A ATP7B AVP BAAT BCL6 HCN2 BMPR2 C2 CAD CALM1 CALM2 CALM3 CAPZB CASP3
CASR KRIT1 CD28 CD36 CETP CNR1 CRH MAPK14 CTNNB1 CXADR CYP2B6 ACE DIO1 DMP1 DNASE2 DNMT1 DPP4 EFNA5 EGR1 FASN XRCC6 GFAP GLP1R GPER1 GSTP1
GSTT1 GZMB HLA-C HLA-DQA1 HOXD13 HPT IGFBP1 IGHD IGHG3 IL2 IL4 IL17A CXCL10 ISG20 KRT6A KRT17 LAMP1 LGALS3 LRP1 LRPAP1 MAP2 MBL2 MME MPO MT1B
CLDN11 PAEP PDE3B ATP8B1 PIK3C3 PLIN1 PON1 PPARA PPARD PPARG PRKAA1 PRKAA2 PRKAB1 PRKAR1A DNAJC3 PTGS2 PTH1R RARA RBP4 RORA SLC2A3 SLC13A1 SOD2 SPG7 SREBF1
SREBF2 SST STAT3 SYT1 TRB TEF TERT TFAM TGFB1 TTN TNFSF4 VEGFA XK CNBP ABCB11 KSR1 NR1I2 PER2 HSPB3 ADIPOQ NCOR2 MED13 KCNE2 MPZL2 TRIM13
NCOA2 TXNRD2 TSBP1 PPARGC1A RAB40B METAP2 NLRP1 DKK1 SIRT1 TRAM1 SLC39A14 SMUG1 ANGPTL3 SLC2A8 MLXIPL DNAJC17 USE1 ANGPTL8 APOBR COQ9 HAMP UBE2Z EHMT1 CAMKMT COASY
AMN IL33 SCGB3A2 SLC16A10 ANTXR2 GSTO2 SLCO6A1 GPR151 SLC2A12 DACT2 GLIS3 NUDT10 TIGIT PCSK9 MAGI3 COPD GSTK1 SERPINA13P MIR206 CXADRP1 GSTT2B POTEF ZGLP1 MTCO2P12
